Organism: Homo sapiens
Source: DSigDB
Evidence: text mining of abstracts

Genes named with it (2):
- SLC25A20 (solute carrier family 25 member 20): PMID 23175829, 22227327, 22227327, 19939954, 22538240
- MINDY3 (MINDY lysine 48 deubiquitinase 3): PMID 23297198, 23175829, 22227327, 19939954, 22538240, 21981003

Compound: BENZOLAMIDE
